Cell type: Exc L6 FEZF2 POGK, allen brain
Species: Homo sapiens
Database: Human Reference Atlas ASCT+B tables
Located in: Primary motor cortex
Organ: allen brain
References: Bakken, Trygve E et al. 2021. “Comparative Cellular Analysis of Motor Cortex in Human, Marmoset and Mouse.” Nature 598 (7879): 111–19. https://doi.org/10.1038/s41586-021-03465-8.; https://doi.org/10.1038/s41586-021-03465-8

Gene markers (3):
ADD3-AS1, LOC100132891, PCOLCE2
